Organism: Homo sapiens
Source: Harmonizome dataset COMPARTMENTS Text-mining Protein Localization Evidence Scores
Set type: cellular component
Association: protein-cellular component associations from automated text-mining of biomedical literature
Measurement: association by text-mining

Genes (539):
TH, TAC1, NPY, CHAT, SST, GNRH1, NPS, GAL, CALCA, NGF, NTS, CALB1, ACHE, PVALB, CRH, PDYN, POMC, DBH, CCK, VIP, GAD2, PNMT, CALB2, MARCHF7, BDNF,
TRH, HTR1A, MAP2, SLC18A3, SYP, FOS, GDNF, GHRH, HCRT, PENK, GFAP, TRPV1, NGFR, GRP, MAPT, ADCYAP1, AVP, TPH1, MBP, GRIA1, TACR1, NTF3, DDC, PPY, OPRM1,
CARTPT, NEFH, SLC17A6, GRIA4, GAD1, CA4, MAP1B, GAP43, ENO2, NEFM, RBFOX3, CHRNA4, SYN1, RICTOR, BCHE, P2RX3, PRL, AGRP, MAG, SLC17A7, CNTF, NTF4, DRD2, SDF4, NES,
SLC18A2, CDK5, DECR1, GRM2, HDC, PYY, BCS1L, SLC6A4, GRM1, GLS, GLS2, SCN10A, PRLH, NRTN, GAST, MAP4, NCAM1, RHO, SCGN, AIF1, TUBA1A, FGF2, ADRA2C, CNR1, SLC6A1,
PTH2, LEP, APP, SLC17A8, CRHR1, HTR3A, LEPR, GRM5, IARS1, DNM2, GLUL, NPPA, TNR, CALM1, JUN, ATF3, FN1, SLC32A1, CALM2, NDUFB11, INS, HMOX2, CALM3, SCN8A, NPFF,
GRIK1, OXT, RTN4, PHF1, KISS1R, GCG, CHGA, CA13, RELN, TECTA, SOD2, CASP3, DES, P2RX2, ELAVL3, GALP, GABBR1, ADRA2A, SAG, ACTG1, MYO5A, KNG1, GRIN1, NMNAT1, COA8,
B3GAT1, TACR3, ACTB, IGKV1-17, PRNP, NTN1, INA, MAOB, UTS2, GLB1, CNP, OPN4, GRIN2B, GHRL, SNCB, ACP3, ALB, GPHN, HTR2C, SLC1A2, NEFL, CA2, KCNA1, ADCY2, KIF1A,
HAPLN4, PSEN1, RAC3, AQP4, RAC1, HCN1, UCN, MAOA, ALPP, NPBWR1, SLC2A8, HCN2, IGF1, ESR2, TNC, SCG2, TRPV2, NRGN, EDA, CA1, CSAD, VN1R2, VN1R4, ZNF677, PTH2R,
FTL, KCNA2, EPHB3, ALPG, ALPL, GRM7, KCNB1, THY1, GYPE, IFT122, FTH1, GALC, DCX, L1CAM, HAPLN1, GUCY2C, PJVK, GNAZ, NPR1, RET, SEMA3A, EPHA4, DPP7, GCH1, TPH2,
SLC1A6, VCL, MGAM, APOE, PNOC, GJA1, SLC6A2, ACE, TAP1, PLP1, CCKAR, KCNA6, SLC1A3, CAMK2G, ESR1, AKT1, TAC3, GRIN2A, ABAT, NOS1, MOG, NMU, PORCN, PTPRZ1, OXTR,
NRCAM, DSCAM, CRCP, KCNA4, RCVRN, GALR2, DNAH8, TG, POU4F2, OPRK1, CRHBP, SCN3A, CDC42, MC3R, S100B, KCTD16, ADA, DBN1, NCAN, CREB1, STMN2, NTRK1, RAB3A, UTS2B, IFT25,
DLEU2L, PAM, PPP1R1B, NTSR1, SNCG, ANK2, CTSD, RETREG3, POU4F1, CSPG5, KCNN3, NARF, SMN2, CLDN11, P2RX7, FRMD3, GFRA1, IL1B, GRIN2C, HTT, HCRTR2, CD44, TRPM8, CEND1, KCNJ10,
DNTT, TFRC, LHB, MEA1, KISS1, GALR1, EPHA5, TF, DRD3, KIF3C, CRYAB, EPHA6, HTR3D, DCLK1, MSH6, IL17B, GJB1, KIF5A, MME, MLN, IFT81, GRIN2D, SYNPO, BCAN, EIF4G2,
IGLL5, NPW, DCTN1, ROBO2, SYT1, NRSN1, EHMT1, PPP1R14C, LRFN2, COMT, SLC2A12, PALM, CDH2, SLC38A1, DSCAML1, CRHR2, LGALS4, TGOLN2, PNPLA6, CA3, CHRM2, RGS8, SH2D4A, NFASC, UTS2R,
TRIM37, CGA, YWHAQ, TSPO, TRPA1, CLMN, ISL1, CPE, NPHS1, FYN, PSPN, NPFFR1, VAMP2, NBPF15, NRP1, CINP, PLXNA4, CRMP1, ARTN, HRH1, WASHC2C, PPP1R16B, HCN3, GNRHR2, GJC1,
CNTFR, BSN, HCN4, TRNAU1AP, GHSR, KCNK4, DOP1A, SYNPR, FAT1, NPAT, UCN3, SNAP25, STX1A, GLG1, P2RX1, IFT20, NT5E, ARC, ENTPD5, TMEM100, HNRNPA2B1, STAT3, ASTN1, SRC, TACR2,
SMN1, CNTN2, CADPS, FGF1, TIMELESS, NMB, GRIA2, CNTN6, ANK1, RTN4R, PTPA, KIF23, SLC5A7, AKAP7, VMAC, HEXA, STAU1, AANAT, FBXW9, FMR1, IGHMBP2, HSD11B2, KCNC4, CNOT2, IL6,
ROBO3, PLXNA1, MAP6, TNF, NLN, GSK3B, ODC1, APBB1, TPM1, ATRN, TRPV4, KLK1, MC4R, HPCA, KIFC2, ATF2, CYP46A1, DCLK2, HTR5A, MAP1A, NVL, KRT79, OXR1, EIF2AK3, EPM2A,
TRANK1, EPHA7, GALR3, IFT74, VNN2, GNRH2, DLG4, CAMK2N2, OPRL1, DMD, NR3C1, RAMP1, SNAP23, EZR, GJB6, RPGRIP1, KIF5B, GPR52, CACNA1B, HPS3, MTOR, TRPC1, NPY1R, NRSN2, BCAT2,
BCAT1, TRPC7, NOTCH1, PLEKHH2, COX5A, OTOS, MAP3K12, NPTXR, IFT27, CDK17, ZNF197, GOT2, TYR, SPG7, FEZF2, DDN, CDK20, CSN1S1, ADORA1, UBC, PTN, MT3, ASIC1, ITPR1, MSMP,
APLP2, RBP3, ADRA2B, KCNH1, NPC1, APLNR, PDE10A, CHRM4, GNB4, ELSPBP1, NMNAT3, CDH7, CDH19, QPCT, PALMD, GH1, GIGYF2, ZC3H14, CTSS, HYAL4, CDAN1, EPM2AIP1, NUCB2, TARDBP, QKI,
NPPC, IGKV3-20, GABRB2, VPS54, PVR, CHRM1, ENTPD3, MRRF, GNG2, IGSF6, CTSB, PDE6C, ADAMTS2, GOT1

Set: cell body
The portion of a cell bearing surface projections such as axons, dendrites, cilia, or flagella that includes the nucleus, but excludes all cell projections. (Gene Ontology, GO_0044297)
